Organism: Homo sapiens
Source: Rat Genome Database disease ontology annotations
Evidence codes: IAGP association of genotype and phenotype

Genes annotated directly (1):
- UNC45A (unc-45 myosin chaperone A): IAGP from ClinVar; IAGP from OMIM; IAGP from ClinVar PMID:25741868; 1 more

Disease: Osteootohepatoenteric Syndrome
Characterized by a variable combination of bone fragility, hearing loss, cholestasis, and congenital diarrhea. Caused by compound heterozygous mutation in the UNC45A gene on chromosome 15q26. (OMIM)
Identifier: DOID:9004291
Synonyms: O2HE; OOHE; osteo-oto-hepato-enteric syndrome; UNC45A-RELATED CONDITION
Parent terms: is a congenital diarrhea; is a bone disease; is a cholestasis; is a syndrome; is a Hearing Loss
